L-idonate transmembrane transport
Escherichia coli K-12, Gene Ontology annotations

The process in which L-idonate is transported across a lipid bilayer, from one side of a membrane to the other. L-idonate is an aldonic acid derived from L-idose, an aldohexose which is epimeric with D-glucose.

Identifier: GO:0015726
Parent terms: is a carbohydrate transmembrane transport; is a aldonate transmembrane transport
Aspect: biological process
Evidence codes: IBA biological aspect of ancestor; IDA direct assay

Genes annotated directly (1):
- idnT (L-idonate/5-ketogluconate/gluconate transporter): acts upstream of or within, IDA PMID:9658018 | involved in, IBA
